Organism: Drosophila melanogaster
Source: Gene Ontology annotations
Aspect: biological process
Evidence codes: IDA direct assay; IEA electronic annotation; IEP expression pattern; IGI genetic interaction; IMP mutant phenotype; TAS traceable author statement

Genes annotated directly (41):
- GABA-B-R3 (metabotropic GABA-B receptor subtype 3): involved in, IMP PMID:25564731
- CrebB (Cyclic-AMP response element binding protein B): involved in, IMP PMID:11687816
- CanB (Calcineurin B): involved in, IDA PMID:21900555; IEA
- inc (insomniac): involved in, IMP PMID:22196332
- Cul3 (Cullin 3): involved in, IMP PMID:22196332
- sra (sarah): involved in, IDA PMID:21900555
- Lztr1 (Leucine zipper like transcription regulator 1): involved in, IGI with UniProtKB:O01398 PMID:32339168
- CanB2 (Calcineurin B2): involved in, IDA PMID:21900555; IDA PMID:21917797; IEA
- Nlg4 (Neuroligin 4): involved in, IMP PMID:24068821
- nAChRalpha4 (nicotinic Acetylcholine Receptor alpha4): involved in, IMP PMID:24497543
- rut (rutabaga): involved in, IMP PMID:19342592
- Hsc70-3 (Heat shock protein 70 cognate 3): involved in, TAS PMID:14505361
- Pp2B-14D (Protein phosphatase 2B at 14D): involved in, IDA PMID:21900555; IEA
- VGAT (Vesicular GABA Transporter): involved in, IMP PMID:25564731
- rogdi (rogdi): involved in, IMP PMID:28900300
- Shaw (Shaker cognate w): involved in, IMP PMID:19038223; IEA
- Sh (Shaker): involved in, IMP PMID:15858564; IMP PMID:19038223; IEA
- cv-c (crossveinless c): involved in, IMP PMID:24559676
- Rdl (Resistant to dieldrin): involved in, IMP PMID:19038223; IMP PMID:25564731
- Ilp3 (Insulin-like peptide 3): involved in, IMP PMID:24690889
- qvr (quiver): involved in, IGI with nAChRalpha4 PMID:24497543; IEA
- Men (Malic enzyme): involved in, IMP PMID:18430954
- CanA1 (Calcineurin A1): involved in, IDA PMID:21900555; IDA PMID:21917797; IEA
- Trhn (Tryptophan hydroxylase neuronal): involved in, IMP PMID:25564731
- nur (nemuri): involved in, IMP PMID:30705188
- tara (taranis): involved in, IMP PMID:26096977
- dnr1 (defense repressor 1): involved in, IMP PMID:18430954
- Elp3 (Elongator complex protein 3): involved in, IMP PMID:20626565
- Nf1 (Neurofibromin 1): involved in, IGI with Lztr1 PMID:32339168
- nkt (noktochor): acts upstream of, IMP PMID:31353186
- speck (speck): involved in, IMP PMID:32955431
- Fer1HCH (Ferritin 1 heavy chain homologue): involved in, IEP PMID:25409104
- bs (blistered): involved in, IMP PMID:19342592
- Calr (Calreticulin): involved in, IMP PMID:18430954
- Ilp5 (Insulin-like peptide 5): involved in, IMP PMID:24690889
- Nedd8 (Nedd8 ubiquitin like modifier): involved in, IMP PMID:22196332
- Atf-2 (Activating transcription factor-2): involved in, IMP PMID:18694958
- CanA-14F (Calcineurin A at 14F): involved in, IDA PMID:21900555; IDA PMID:21917797; IEA
- Ktl (Kctd12-like): involved in, IMP PMID:24830553
- DAT (Dopamine transporter): involved in, IMP PMID:18457233
- Ilp2 (Insulin-like peptide 2): involved in, IMP PMID:24690889

Genes annotated directly: involved in, IEA (17):
- CG9338 (uncharacterized protein)
- bou (boudin)
- witty (without maturity)
- CG7781 (uncharacterized protein)
- CG14275 (uncharacterized protein)
- crok (crooked)
- CG6583 (uncharacterized protein)
- CG31675 (uncharacterized protein)
- CG31676 (uncharacterized protein)
- Shawl (Shaw-like)
- CG14401 (uncharacterized protein)
- CG6329 (uncharacterized protein)
- rtv (retroactive)
- atilla (atilla)
- CG8501 (uncharacterized protein)
- bero (belly roll)
- crim (crimpled)

Further genes annotated to more specific terms (5):
Ih Nipped-B Hk Sik3 Fmr1

GO term: sleep
Any process in which an organism enters and maintains a periodic, readily reversible state of reduced awareness and metabolic activity. Usually accompanied by physical relaxation, the onset of sleep in humans and other mammals is marked by a change in the electrical activity of the brain.
Identifier: GO:0030431
Parent terms: is a multicellular organismal process
Child terms with annotated genes: circadian sleep/wake cycle, sleep (5)
